Organism: Drosophila melanogaster
Source: Gene Ontology annotations
Aspect: molecular function
Evidence codes: IBA biological aspect of ancestor; IDA direct assay; IEA electronic annotation

Genes annotated directly (3):
- RabGGTa: contributes to, IDA PMID:24492843; IBA | enables, IEA
- RabGGTb: contributes to, IDA PMID:24492843; IBA | enables, IEA
- temp (tempura): contributes to, IDA PMID:24492843; IBA

GO term: Rab geranylgeranyltransferase activity
Catalysis of the reaction: 2 geranylgeranyl diphosphate + protein-cysteine = 2 S-geranylgeranyl-protein + 2 diphosphate. This reaction is the formation of two thioether linkages between the C-1 atom of the geranylgeranyl groups and two cysteine residues within the terminal sequence motifs XXCC, XCXC or CCXX. Known substrates include Ras-related GTPases of a single family and the Rab family.
Identifier: GO:0004663
Synonyms: geranylgeranyl-diphosphate,geranylgeranyl-diphosphate:protein-cysteine geranyltransferase activity; GGTase-II activity; GGTaseII activity; protein geranylgeranyltransferase type II activity; Rab-protein geranylgeranyltransferase activity; RabGGTase activity
Parent terms: is a protein geranylgeranyltransferase activity
